PMC8144624-41598 2021 90212 MOESM4 ESM.xlsx-Reciprocal Blast hits-HS Gene Stable ID MAP3K14
Homo sapiens, Enrichr library Rummagene kinases

Study: PMC8144624
Set type: gene sets mined from supplementary tables of open-access papers
Resource: https://rummagene.com/

Genes (1171):
AARSD1, ABCA3, ABCC10, ABCC6, ABCE1, ABITRAM, ACCS, ACIN1, ACOT1, ACOT2, ACSL6, ACTR3B, ACY1, ADD3, ADGB, ADGRV1, ADIPOR1, ADORA3, AFF2, AHR, AIRE, AKAP14, AKAP8, AKAP8L, AKAP9,
AKNAD1, AKR1B1, AKR7A2, AKR7A3, AKR7L, ALDH2, ALG1, ALG10, ALG10B, ALG13, ALG1L2, ALMS1, AMY1A, AMY1B, AMY1C, AMY2A, AMY2B, ANKHD1, ANKHD1-EIF4EBP3, ANKRD26, ANKRD40, ANKRD42, ANKRD54, ANP32A, ANP32CP,
ANXA4, AOC3, AOPEP, AP3B1, APC, APEX1, AQP3, AQP7, AQP7B, AQP7P3, ARCN1, ARHGAP11A, ARHGAP8, ARHGEF11, ARHGEF5, ARL16, ARL6IP1, ARMC10, ARMC7, ARPC1B, AS3MT, ASAH2, ASB13, ASL, ASPG,
ATAD3A, ATAD3B, ATAD3C, ATG101, ATP11C, ATP5F1A, ATP5F1E, ATP5F1EP2, ATP5MG, ATP5MGL, ATP5PF, ATP5PO, ATP6V1E1, ATP8A2, ATRIP, ATXN3, B3GALNT1, B4GALT3, BABAM1, BAP1, BBS5, BCKDHA, BCKDK, BCL2L13, BCOR,
BEAN1, BEND2, BIRC3, BIRC6, BIRC8, BLOC1S4, BLOC1S5, BLVRB, BOC, BOD1, BOD1L2, BOLA2, BOLA2B, BORA, BPI, BRD8, BRF2, BRWD1, BSN, BTF3, BUB1, C1GALT1C1, C2CD4B, C3, C5AR1,
CA5B, CACNB4, CALCOCO2, CAMTA1, CARMIL1, CARS2, CASP1, CBLL1, CBLL2, CBR1, CCDC138, CCDC15, CCDC180, CCDC183, CCDC22, CCDC69, CCDC86, CCNB3, CCNJ, CCR2, CCSAP, CCZ1, CCZ1B, CD200R1, CD200R1L,
CD22, CD300LF, CD4, CD48, CD80, CDC25A, CDK5R1, CDK5RAP3, CDKN1B, CELF5, CENPL, CENPS, CENPS-CORT, CENPT, CEP128, CEP192, CEP295, CERS1, CETN2, CFAP119, CFAP298, CFAP43, CHCHD2, CHCHD2P9, CHCHD3,
CHCHD5, CHGB, CHIA, CHML, CHMP2A, CHMP3, CHORDC1, CHPF2, CHRNB3, CHST5, CHST6, CIDEC, CIPC, CLEC2D, CLEC2L, CLN5, CLN8, CLU, CMAS, CMPK2, CNKSR3, CNPPD1, CNPY2, CNPY3, CNTD1,
COA6, COA8, COG3, COG8, COMMD5, COPS6, COPZ1, COX10, COX7B, COX7C, COXFA4, CPAP, CPED1, CR1, CR1L, CRAMP1, CREB3, CROCC, CRP, CRYBG3, CS, CSH1, CSH2, CSHL1, CSNK2A1,
CSNK2A3, CST3, CSTB, CSTF2, CTAGE1, CTAGE15, CTAGE4, CTAGE6, CTAGE8, CTAGE9, CTC1, CTRL, CTSG, CTSL, CTSV, CUL9, CUTA, CWC22, CWC27, CXCR2, CXXC1, CYB561D2, CYB5R3, CYB5R5, CYC1,
CYP2J2, CYP4B1, DAD1, DAP, DAPP1, DAXX, DBR1, DCAF4, DCAF4L1, DCAF4L2, DCAF7, DCAF8, DCTN1, DCTN2, DCTN3, DCUN1D1, DDIT4, DDX11, DDX11L8, DDX12P, DDX28, DDX51, DEF8, DELE1, DENND2D,
DGCR6, DGCR6L, DHFR, DHFR2, DHPS, DHX34, DIDO1, DIO1, DIS3, DLGAP5, DMBT1, DNAH1, DNAH12, DNAH9, DNAJB11, DNAJB6, DNAJC14, DNAJC25, DNAJC25-GNG10, DNTTIP2, DOHH, DOK2, DPAGT1, DPEP2, DPM3,
DPY19L1, DRAP1, DTD2, DTNBP1, DTX2, DTX3L, DUS3L, DUSP12, DUSP15, DYNC2H1, DYNLT2B, ECI1, EEF2KMT, EIF1AX, EIF1AY, EIF2S3, EIF2S3B, EIF3C, EIF3CL, EIF4E2, EIF5, EIF6, ELAC1, ELOA, ELOB,
ELP2, EMB, EMG1, ENG, ENTPD1, ENTPD2, ENTPD6, ENTPD8, EOLA1, EOLA2, EPHX1, EPX, ERAL1, ERCC2, ERCC4, ERCC5, ERCC6L2, ERICH3, ETV3, EXOC3, EXOSC5, EXT2, FADD, FADS2, FAM133A,
FAM133B, FAM174A, FAM234A, FAM43A, FAM50A, FAM86B1, FAM86B2, FASTK, FBXL8, FBXO6, FHAD1, FKRP, FLCN, FLNB, FMC1, FMC1-LUC7L2, FMO5, FOXC2, FOXRED1, FOXRED2, FSBP, FSIP2, FTH1, FTSJ3, FXYD6,
FXYD6P3, FZD8, GAA, GALNT4, GALR2, GATA2, GATC, GATM, GBA1, GBA2, GBP1, GBP2, GBP3, GCOM1, GCSH, GDF3, GDF9, GGCT, GGCX, GGT5, GH1, GH2, GIP, GLB1L2, GLMP,
GMPR, GOLGA2, GOLPH3, GON4L, GOPC, GOSR2, GP1BA, GPALPP1, GPAT3, GPBP1, GPR35, GPRC5A, GPX3, GRAMD2B, GREB1L, GSTA1, GSTA2, GSTA3, GSTA5, GSTO1, GTF2F1, GTF3C2, GTPBP4, GTPBP6, GZMA,
H2AC20, H2AX, H3-3A, H3-5, H3C13, H3C14, H3C15, HACE1, HADHA, HADHB, HASPIN, HBA1, HBA2, HBE1, HDHD2, HDHD5, HEPH, HES1, HEXA, HIGD1A, HIGD2A, HIGD2B, HK2, HLF, HNRNPK,
HS2ST1, HSD17B10, HSD17B11, HTATIP2, HTR2A, HTR6, HUS1, HUWE1, ICAM5, ICE1, ICOSLG, IDS, IFFO2, IFI30, IFNAR2, IFT140, IFT20, IFT80, IFTAP, IGBP1, IGBP1C, IK, IKBIP, IL10RB, IL13RA1,
IL1R1, IL4I1, ILF2, IMPG2, INCENP, ING1, INO80B, INO80C, IPCEF1, IPO5, IQCC, ISCA2, ISY1, ISY1-RAB43, ITGB3, ITIH3, JARID2, JKAMP, JMJD7-PLA2G4B, KCTD12, KDM3A, KEAP1, KIAA0513, KIAA1671, KIF21B,
KIF2A, KIFAP3, KIFC1, KLHL8, KLRD1, KMT2A, KNOP1, KSR2, KXD1, L3MBTL1, LACC1, LAMTOR1, LAMTOR2, LARS2, LAT2, LCMT2, LCORL, LECT2, LENG8, LETM1, LIG1, LRBA, LRCH3, LRIF1, LRRC24,
LRRC47, LSM1, LSM10, LSS, LTV1, LUC7L2, LYG2, LYRM4, LYRM9, LYSMD2, MAGOHB, MAP1LC3B, MAP1LC3B2, MAPK8IP1, MARCHF1, MARVELD3, MATN2, MAVS, MBD4, ME2, MEA1, MED17, MED19, MED25, MED30,
MEGF11, MEN1, METTL23, METTL25, METTL26, METTL2A, METTL2B, METTL3, MFF, MGRN1, MIA2, MID1IP1, MIDN, MIER3, MISP, MKI67, MKRN1, MKRN4P, MLYCD, MN1, MOB4, MOCS3, MORF4L1, MPI, MPRIP,
MRPL10, MRPL2, MRPL21, MRPL23, MRPL24, MRPL34, MRPL38, MRPL43, MRPL49, MRPL51, MRPL53, MRPL57, MRPS16, MRPS17, MRPS24, MRPS26, MRPS34, MRPS5, MRTO4, MTARC1, MTCP1, MTERF1, MTFR1, MTG1, MTHFS,
MTSS1, MTUS1, MUL1, MUSTN1, MX1, MX2, MYCL, MYCLP1, MYD88, MYG1, MYL12A, MYL12B, MYZAP, MZT2A, MZT2B, N4BP2L2, NAA10, NAA40, NACA, NAGLU, NANP, NANS, NCAPH2, NCBP2, NCBP2L,
NDST2, NDUFA11, NDUFB6, NDUFB8, NDUFC2, NDUFC2-KCTD14, NDUFS2, NDUFS5, NDUFS8, NDUFV3, NHSL2, NIBAN2, NKAP, NKPD1, NME1-NME2, NME2, NME2P1, NMNAT1, NODAL, NOP2, NOPCHAP1, NPAS4, NPC2, NSMCE2, NSMCE3,
NSMCE4A, NT5C1B, NT5C1B-RDH14, NTAQ1, NUDCD1, NUDCD3, NUDT18, NUDT19, NUGGC, NUMA1, NUP153, NUP54, NUP62, NXT2, OAS3, OIP5, OR10H1, OR10H2, OR10H5, OS9, OSBPL11, OTUB1, OTUD5, OTUD6B, OVCA2,
OXR1, P2RX5, P2RY10, PA2G4, PABPC4, PABPN1L, PALM2AKAP2, PANK3, PAQR4, PARL, PARP14, PARP8, PARS2, PATL1, PBDC1, PCCA, PCF11, PCGF3, PDCD2L, PDCD7, PDE4B, PDE4DIP, PDE7A, PDLIM1, PDZD11,
PDZK1, PDZK1P1, PEDS1, PEDS1-UBE2V1, PERP, PFDN6, PFKFB4, PGAP2, PHLDB1, PHPT1, PI16, PI4K2A, PIGN, PIN4, PINX1, PITPNM3, PJA1, PLA2G4B, PLAC8, PLAC9, PLEK2, PLVAP, PMF1, PMF1-BGLAP, PML,
POC1B-GALNT4, POLA2, POLD2, POLDIP2, POLR1D, POLR1E, POLR2G, POLR2J, POLR2J2, POLR2J3, POLR2M, POLRMT, POM121, POM121B, POM121C, PON2, PPP1R10, PPP1R14D, PPP1R15B, PPP2R1A, PPP4R3B, PPRC1, PPT1, PPWD1, PQBP1,
PRKAG2, PRKCH, PRODH, PRORP, PRPF18, PRR22, PRRT1B, PSAP, PSD3, PSMA1, PSMA2, PSMA3, PSMD6, PSMD9, PTCD1, PTCD3, PTGES3L-AARSD1, PTGR2, PTMS, PTPRB, PTTG1, PTTG2, PTTG3P, PWP2, PWWP3A,
PYCR1, PYURF, RAB3IP, RAB40A, RAB40AL, RAB40B, RAB43, RAB44, RAB5A, RAB6A, RAB6C, RAB6D, RABGAP1L, RABL2A, RABL2B, RAD54B, RAI1, RAI2, RALGDS, RAPGEF6, RBM14, RBM14-RBM4, RBM27, RBM42, RBM4B,
RBM7, RBMX, RBPMS2, RCBTB2, RCCD1, RCE1, RDH12, RFK, RFT1, RGS19, RHCE, RHD, RHEB, RHNO1, RHOG, RICTOR, RIOK2, RIPOR2, RMDN2, RNASEH1, RNASET2, RNF103-CHMP3, RNF113A, RNF115, RNF128,
RNF135, RNF38, RNH1, RPA2, RPAIN, RPE, RPEL1, RPL17, RPL21, RPL23, RPL30, RPL37A, RPL37AP8, RPL4, RPL7, RPL7L1, RPLP0, RPLP0P6, RPP25L, RPRD2, RPS14, RPS15A, RPS19BP1, RPS23, RPS29,
RPS3A, RRAGA, RRM1, RRP1B, RRP8, RSPH10B, RSPH10B2, RTCB, RTEL1, S100A11, S100A4, S100A9, SAA1, SAA2, SACK1D, SAFB, SAMD9L, SAP18, SARAF, SART1, SCARB2, SCARF2, SCHIP1, SCO1, SCYL3,
SDHAF2, SDHD, SELENOH, SELENON, SELP, SENP1, SETMAR, SFXN5, SGF29, SH2B3, SH3KBP1, SH3TC2, SHLD1, SHLD3, SHOC1, SIK1, SIMC1, SIRAL2, SIRT5, SIRT6, SKIDA1, SKP1, SLA2, SLAMF1, SLC10A4,
SLC12A7, SLC22A2, SLC25A10, SLC25A15, SLC25A21, SLC2A14, SLC2A3, SLC2A5, SLC2A8, SLC35A4, SLC35A5, SLC37A2, SLC38A10, SLC39A11, SLC47A1, SLC47A2, SLC61A1, SLC71A2, SLC9B2, SLCO4C1, SLIRP, SMAD6, SMG8, SMIM19, SMIM7,
SMO, SMPD1, SMPD4, SMPDL3A, SMTN, SMTNL2, SMUG1, SNRNP48, SNRPG, SNRPGP15, SNRPN, SNURF, SNX6, SON, SORBS1, SP1, SP2, SPAST, SPATA13, SPATA20, SPDEF, SPECC1L, SPHK1, SPICE1, SPIN1,
SPTBN5, SREK1, SRGAP2, SRP19, SRRD, SRRT, SRSF7, SSNA1, SSU72, STIMATE, STIP1, STK11IP, STMN1, STOML2, STON1, STON1-GTF2A1L, STX16, SUB1, SUGT1, SUOX, SUPT16H, SVIL, SWI5, SYNE1, SYNJ2BP,
SYTL1, SYVN1, TAF11, TAF13, TAF6, TAF6L, TAFAZZIN, TAP2, TARBP2, TAS2R40, TBC1D16, TBC1D24, TBCA, TBCC, TBL1X, TBL1Y, TCAF1, TCAF2, TCAF2C, TCTN3, TEDC1, TEPSIN, TERF2IP, TET3, TEX30,
TFB2M, TGFBRAP1, TGM2, TGS1, THAP11, THOP1, TIMM23, TIMM23B, TLCD1, TLCD5, TLR2, TMBIM4, TMBIM6, TMCO6, TMED6, TMED7, TMED7-TICAM2, TMEM101, TMEM121, TMEM126A, TMEM14B, TMEM14C, TMEM14DP, TMEM14EP, TMEM150A,
TMEM161B, TMEM170A, TMEM184A, TMEM185A, TMEM186, TMEM203, TMEM231, TMEM245, TMEM254, TMEM43, TMX2, TMX3, TNFRSF18, TNFRSF1A, TNFRSF1B, TNFSF4, TNK2, TNPO1, TNPO3, TNS1, TOMM40, TOPBP1, TOPORS, TP53BP1, TPD52,
TPD52L2, TPGS1, TPGS2, TPH1, TPM1, TPRN, TPTE, TPTE2, TRAF5, TRAFD1, TRAIP, TRAM1, TRAPPC10, TRAPPC2, TRAPPC5, TREM2, TRIM14, TRIM41, TRIM50, TRMT44, TSNAX, TSPOAP1, TSTD1, TTC33, TTF2,
TUBA3C, TUBA3D, TUBA8, TUBG1, TUBGCP3, TUBGCP5, TUT1, TXN, TYK2, TYW1, TYW1B, UBAC1, UBAP2, UBE2F, UBE2N, UBE2NL, UBE2Q2, UBE2W, UBE4A, UBTF, UBXN10, UFD1, UGT2A2, UNC93B1, UQCRH,
UQCRHL, USP18, USP22, USP37, USP41P, USP9X, UTP14A, UTP14C, UTP4, VAMP2, VAMP4, VCF1, VHL, VKORC1L1, VNN1, VPS13A, VPS33A, VPS9D1, VRK3, VSIG1, VTI1B, VWA8, VWCE, WASHC2A, WASHC2C,
WASHC4, WDR41, WDR54, WDR6, WDR7, WDR73, WFDC3, XAB2, XCL1, XCL2, XIAP, XKRX, XYLT1, YIF1B, YIPF4, YY1, YY1AP1, ZBTB5, ZBTB6, ZBTB8B, ZC2HC1C, ZC3H18, ZC3H4, ZCCHC7, ZDHHC16,
ZDHHC23, ZFP91, ZFR, ZFTRAF1, ZFX, ZGRF1, ZMYM2, ZMYM4, ZNF280D, ZNF335, ZNF511, ZNF777, ZNFX1, ZNG1A, ZNG1B, ZNG1C, ZNG1E, ZNG1F, ZRSR2, ZRSR2P1, ZXDC
